Transcription factor: NANOGP8 (Nanog homeobox retrogene P8)
Species: Homo sapiens
Database: ChEA3 tissue library, brain
Content: genes co-expressed with the factor in samples of this tissue

Co-expressed genes (300):
RP11-277E18.2, RPL27P12, DUX4L32, RP11-550A18.1, RP11-697E2.7, UBE2V2P4, HMGB1P16, RP11-548K12.9, ARF4P2, MTND4P3, SPINK14, NANOG, XBP1P1, GARIN5B, RP11-383G10.1, CHUK, CTSL3P, H2AZP6, RP11-708L7.7, CH507-396I9.7, KB-288A10.19, HIGD1AP16, AC008132.14, RP1-102G20.2, ATP5MGP6,
OR4N2, CTD-2275D10.2, BNIP3P13, AC083822.2, RP4-809F4.1, RP11-158C21.2, RP11-689J19.1, RSPH6A, SPATA31A5, RP11-690I21.1, ZNF37CP, RP5-827A12.2, RP11-544M22.3, VRTN, NLRP2B, RP11-113K21.1, MARK2P12, OR6P1, CTD-2266L18.1, VN1R107P, TPK1, FBXW2, GSTA10P, TOB1, C2orf42,
RP11-627K11.3, RP11-282M24.1, AC105402.3, RP11-493E3.1, NME8, KLF10, TENT2, RPL23AP28, TRAV8-3, TSPO2, TULP2, KCTD9P4, TUBA3E, RP11-511I11.1, HCRTR2, NMNAT1P5, LL0XNC01-116E7.5, GGT3P, POLR3B, TIGD4, TTI1, RP11-29H23.6, TAGAP, SPINK7, TXNDC2,
TBCCD1, RP11-90O23.1, MTCO1P27, RP11-1319K7.1, RP11-195E2.2, RP11-77P16.1, UBTFL5, ZNF410, CSNK1A1L, PPP1R14BP5, ZNF23, ITGB7, BNIP3P16, RP11-272G22.2, AC002486.3, AC005189.6, BNIP3P10, USP44, PLET1, RFC5, RP11-1070B7.3, RP11-1280N14.3, RP11-290L7.5, RP11-17G11.1, MCTS2,
MCMBP, RP11-335G20.7, INSL4, GRAMD4P7, UNC5CL, ECRG4, GLYATL1P2, AGO1, RP11-16E23.4, ZNF586, DUTP1, ZNF124, GOLGA5, FLT1P1, BNIP3P42, XPO4, RP11-136C24.1, MLLT10, RANP8, OR1F12P, CASP2, EYA3, MDM4, ZNF763, RP11-235E17.5,
TPTE, ZGRF1, HRK, ZNF589, RP11-95I19.2, VWDE, ZNF442, RP11-54I5.1, GS1-388B5.1, AC024162.2, SLC10A1, FNDC3B, CPN1, KRT8P22, RRP8, RSL24D1P6, CHORDC1, RP11-115A15.2, RP3-418A9.3, ZUP1, MRPS33P2, SALL3, NSUN3, IPO5, MRPL39,
TVP23C-CDRT4, PAICS, RP11-265B8.5, DIRC3, POLD3, RP11-157K17.5, RHOD, WDHD1, RPL7AP10, RP5-967N21.7, RP1-179N16.3, AASS, JAM2, CYP20A1, KLF4, PBLD, COX5BP6, RP11-98J23.2, AC008065.1, THRAP3, MYNN, CDNF, TMEM116, CCDC177, PUM2,
DNAJC16, FCRL3, TRBVA, RP11-552O4.2, SFTPA2, AGKP1, PIGFP2, CTD-2583A14.11, PLAG1, CENPVL3, ZSCAN10, TLR8, CH17-478G19.2, SFRP1, AC005336.5, ZFP42, SFTPA1, RP11-139K1.2, SPICE1, KDM3A, PTCHD3P1, RFPL3, RP11-453D21.1, CDC45, NT5CP2,
PGGT1B, IQCB1, SNX18P14, PTGFRN, MRPL50P4, DCLRE1C, ATAD2, AC125232.1, RPL36AP33, SGF29, ANKRD10, ZNF726, ZNF160, FANCI, RP11-1070A24.1, ZNF284, PRF1, SRGAP2B, HNRNPC, PRPF39, ARF4, HMGN1P15, RP11-598O12.1, RP11-288G3.4, RP11-718B12.5,
ZFRP1, ZNF571, FANCD2, ZNF286B, EPHA1, GLYATL1, MPHOSPH9, RP11-572P18.1, RP11-269G24.8, MTND2P17, RP3-419C19.2, RPL7, GTF3C3, LSM12, SRSF10, NUP210L, NBPF14, RP11-1070B7.1, SPDYE17, ZDHHC13, MTF2, AC093166.4, SLCO4C1, B3GALNT2, TUBB4AP1,
ZNF121, NXF3, METAP1, REEP3, ZKSCAN8P1, RP11-136C24.3, PIGC, PDK1, APELA, ILF2P1, MOB1A, ZNF527, EIF4E, OCLM, CH17-260O16.1, BAG4, TMEM41B, DNAJB7, INTS12, RPL3, NFIL3, ARGFXP2, RP11-24B13.2, TNFSF14, GYG1,
TRPC6, RO60, ARIH2, TTC41P, ATP5MFP1, PPP1R3C, BRIP1, AC096775.2, KCTD6, TBL1XR1, AC093787.1, CTD-2521M24.13, RPS15AP10, ZNF280B, SCNN1G, SSC4D, PLIN2, ZBTB37, TAL1, KBTBD4, NXT2, GPBP1, CTD-2144E22.11, SYCP2L, CTB-47B8.4
